# Urinary Bladder Diseases

Organism: Homo sapiens
Source: Comparative Toxicogenomics Database

Marker or mechanism genes (4):
- CHRM3 (cholinergic receptor muscarinic 3): PMID 22077972
- RASSF1 (Ras association domain family member 1): PMID 23527093
- TIMP3 (TIMP metallopeptidase inhibitor 3): PMID 23527093
- VIP (vasoactive intestinal peptide): PMID 18299998

Therapeutic target genes (1):
- INS (insulin): PMID 2055425

Identifier: MESH:D001745
